Gene list: Nicolaides-Baraitser syndrome ORPHA:3051
Species: Homo sapiens
Database: Enrichr library Orphanet Augmented 2021
Set type: genes associated with a disease
Resource: http://www.orphadata.org/

Genes (101):
AKAP13 ALPK1 AMY2B ANKRD12 ANKRD44 APBB1IP APOL6 ARHGEF6 ATOSA BICRAL BLTP1 BRD10 CARF CARINH CFLAR CIITA CMAHP CNOT6L CREBRF CYLD CYP4V2 DENND4A DNAH1 DOCK10 DOCK8
EPS15 ERCC5 EVI2A EVI2B FLI1 GABPB2 GANC GIMAP6 GIT2 GOLGA8N GPR155 GSAP GTF2IRD2B HACD4 HECA HERC1 HIPK3 IL16 IRAG2 ITPR1 ITSN2 JAK2 KAT2B KCTD18 KDM4C
KLHDC1 KMT2C KMT2E LDLRAD4 LNPEP LYST MAP3K5 MARF1 MBNL1 MFSD6 MR1 MTMR10 MYCBP2 N4BP2L1 NCKAP1L NCOA1 PHC3 PIK3R1 PLEKHA2 PRDM2 PTK2B PTPRC RABGAP1L RBL2 RNASEL
RNF19A SAMD9L SLC12A6 SMARCA2 SNRK SNX29 SP100 SPG11 SYNE1 SYNE3 SZT2 TACC1 TAOK3 TRANK1 TRIM22 TSHZ1 UBA7 VPS13C VPS13D WDFY4 WDR7 XAF1 XRN1 YPEL2 ZC3H6
ZZEF1
